Organism: Homo sapiens
Source: ChEA3 tissue library, ovary
Content: genes co-expressed with the factor in samples of this tissue

Co-expressed genes (300):
RP11-281B1.2 RP11-592N21.1 FDPSP3 CTD-2301A4.1 AC004022.8 RP11-666O2.4 RP11-959F10.6 MYZAP FAM219B UGT1A5 CTC-250P20.1 RP11-776A13.2 NXNP1 RP11-500M8.6 GNMT RP11-93O17.2 CH507-236L23.5 CTD-2651B20.5 RP11-271K11.1 L3MBTL2 GNAT1 IL34 RP11-7G12.2 RP11-575G13.3 AC109815.2
BCL2L15 OR5W2 AC114812.5 SRD5A2 HEPN1 RP11-505K9.4 DMAC1P1 MKRN5P ASLP1 CTBP2P5 AC007618.3 PFKFB1 SHC3 RPS26P47 CCDC200 COQ6 RP11-442P12.2 TPPP2 SHD ADCY3 VILL SLURP1 ARL2BPP7 XRRA1 CYP7A1
HRG KLK14 CTB-54O9.9 SHF ST20 RP11-548H18.2 RAB5CP1 SYT5 RP11-47A17.2 TPSG1 RP11-295K3.1 AC005154.7 NLRP9P1 RPL17P22 RPL21P108 NR1H2 SLC22A7 GBP7 FAM163B GFRA2 NEFM TM6SF2 KRT17P8 ARSL AC092638.1
FAR2P4 RP11-220I1.4 AIMP1 MTND6P8 CYP2B6 GCK PECR ITGA9 CIAO2AP1 SLC25A18 SEBOX CHRNA4 AC013399.3 RNFT1P2 ENTPD8 PCBP2P3 RP11-344N17.12 PMS2 PABPC1L2B CTD-2014B16.1 ACBD4 MTARC2 SLC1A2 SLITRK3 FAM149A
RP11-293A21.2 MOGAT2 BHMT2 CYP2D6 MYCT1 CYP4A11 ZNF807P DOCK11P1 AC004893.10 PAIP1P1 GLRA3 DPH3P2 CTD-3035D6.1 SLC28A1 FANCE RPS27AP2 RPL18AP14 TAOK3 NANOGNBP3 OR52X1P ASPDH NPIPA8 RPL13P4 RP11-416N13.1 POMT1
RP13-977E11.1 RPS20P24 SARDH RPS8P3 GS1-44D20.1 MTND4P20 AKAIN1 NPM1P26 GLS2 FTH1P23 KAT2A ADAM21P1 RP11-506B6.7 KCNQ5 CYP7B1 RP5-827C21.1 DDX31 GRTP1 DHX9P1 FHIP2B TTC29 GAB3 FEM1AP4 AC008746.5 RP4-575N6.2
PDE4DIPP4 RP11-211N8.3 RP1-209B9.2 SEC14L5 SNX18P3 ZNF326 RPS12P2 AC003006.7 SLC35G4 AKR1D1 ATXN1 SMLR1 AC125232.1 RP11-274J7.3 EEF1A1P22 CTD-2540L5.9 POU6F1 RP11-388M20.7 CTD-2014B16.2 DPY19L3 GCGR TUBGCP5 SETP4 SUCLG2P2 AGXT2
RPS2P6 TPST1 RP11-22B23.1 CCND2P1 NPIPA5 KRT18P31 CTD-2521M24.4 EEF1A1P15 LAGE3P1 CHRD SURF1 MYRIP DBH NR0B2 ADAMTS13 MTCO3P22 NOL12 C16orf54 C3P1 MTND2P12 AGTR1 RP11-390M11.1 RP11-92K2.2 RP11-578F21.3 VSTM2A
CHEK1 DEAF1 FKBP14 GIN1 RALGAPA2 RALGAPA1P1 SERINC4 EPHX2 ANKRD13C AC003002.6 RPS26P34 GCHFR LIPC AC096579.13 METTL5 ZSCAN5B HOGA1 MIOX RP11-430H12.2 TAPT1 HAO1 RP11-15H7.2 SYNJ1 FBXO15 ALG1L15P
TGFB1 NBPF13P AQP7P3 RPL23AP36 HSP90AB3P PODNL1 RHOJ TSPO2 CFAP46 CHRNA7 ZNF385B NR1I3 MAST1 SLC30A10 CDO1 HNRNPA1P14 SEMA4G MTND6P3 APOF RP11-176H8.1 PCK1 P2RX3 RP11-822E23.6 PGAM4 IFITM10
SPDYE9 RABL2A CALML4 AMBP PRG4 PHF12 MTCO3P24 RP11-390P2.2 GAPDHP46 FOXI3 ZNF577 ZNF415P1 ACAA1 KRT2 MUC6 RP11-49E18.1 CTA-292E10.7 RP11-299H22.3 DOK2 ZNF438 ARG1 SUPT20HL1 NDUFAF3 ACSM2B F11
SETD4 ITIH1 TP53TG5 LECT2 PROZ SLC35D1 CTA-215D11.4 KRT8P40 ARHGEF9 C6orf118 MUC3A KHK TM4SF5 CREB3L2 DUOX1 SPDYE11 PSG6 ABCC6 TM4SF20 SNX25 CIRBP EPPIN FDPSP7 SLC38A4 PRODH2

Transcription factor: PRDM6 (PR/SET domain 6)
